Set: 11884566-Table2
Species: Homo sapiens
Database: Enrichr library GeneSigDB
Study: PMID:11884566
Set type: gene signatures transcribed from tables of published papers
Resource: https://pubmed.ncbi.nlm.nih.gov/22110038/

Genes (15):
NSDHL BMP6 SRD5A1 GADD45B CCN1 IRF7 GJA4 BMP4 LBP CDKN1C BCL3 ESRRA CCL19 MMRN1 CXCL8
